# MXI1 HEPG2 HG19

Organism: Homo sapiens
Source: ChEA3, ENCODE ChIP-seq library
Content: genes bound by the factor in one ENCODE ChIP-seq experiment

Putative targets (1845):
KDM5A, NR3C2, H2AC20, TIRAP, GATB, RIN1, RAB36, KLC1, MED21, CD59, PLXNB2, CCT3, XPO7, EIF2D, ZNF724, LRRC40, PFDN1, PSMD2, SGTA, KIF22, LLPH, ADHFE1, NSMF, SLC25A29, TFAM,
TAB3, AMMECR1L, COPS7B, ZNF234, GEN1, COMMD9, ITSN2, APOBEC3B, MDP1, VTRNA1-3, SLC45A4, ZNF408, CDC123, MRPS27, MMUT, LYST, SRSF11, SLC22A5, CHPT1, TAF10, RAB3D, GLB1L2, ZSCAN16, GNPDA1, WDR25,
FGFR1OP2, CRACR2B, CMC1, PPP1R12C, CES3, ABCC5, ANKRD12, ANAPC4, CKLF-CMTM1, RPL32P3, TPRG1L, MRPS9, SPHK2, PRPF18, MRPL14, TERF1, SLC5A3, POM121C, ZNF292, FBXO28, EIF3I, KIF4A, DYNLT3, CAMK2D, PARP14,
FLACC1, FAM199X, KLHL32, EDA2R, RCE1, NDUFA13, DPCD, KBTBD4, SERAC1, IP6K1, PAAF1, BAP1, FCHSD1, TIPARP, RPL9, ABRAXAS2, TTLL10, PDSS2, PODXL2, NUMA1, NEMF, TRADD, RGS5, DNAJB6, FBXL2,
ZNF205, PCMTD2, RANBP2, EIF2B2, AP1S1, KIAA1958, GORAB, SBNO2, TUBB2A, PRDM4, NPEPPS, RPL10, HSF1, ANAPC7, ZC3H18, COX7C, CANT1, ZNF431, DCBLD1, TIPIN, FHAD1, NHSL1, EXOSC2, CLDN11, XRCC1,
ZNF326, LYSMD3, INO80B-WBP1, CNEP1R1, TCF12, TPCN1, FN1, RPS8, WDR3, ACVR1C, LSM7, SLC25A4, PPM1H, ZNF212, VASN, TKFC, TRIM44, FBXO34, ANKRD34A, ARIH1, SLC8B1, RABL2A, BMAL1, CA9, SEC22A,
LEO1, ACOT13, SELENBP1, COA3, FAM111A, LDHD, ATP5F1D, GCC1, LRPPRC, KDM4C, API5, RNF11, ABHD17A, POLR2J3, CEP57L1, PRPSAP2, ZCRB1, ING4, MRPL39, PDAP1, SF3B1, SBF2, APOL1, RPS10-NUDT3, ERP44,
HERPUD2, SCAF1, UBA52, GCSH, ZNF483, ZNF614, POLR3C, CRISPLD2, SHLD2, ADNP2, KLHL2, SYP, BRMS1, SYNJ2, NMUR1, ERCC6, ISG15, GHRL, KBTBD6, GTF3C6, TSR2, UBE2D1, NOC3L, SMC5, VTRNA1-2,
PPARG, EIF1AY, ANO10, FAM47E-STBD1, INTS12, MLF2, CFAP57, NOTUM, EXO5, METTL2A, GLTP, AQR, CPQ, REEP2, POLDIP3, CCNYL1, TPD52L1, HMGCS1, PLEKHJ1, FA2H, IRF2BP2, EHD1, SPEF1, DDX59, B4GALT1,
BRD3OS, HSD17B2, MED23, PIP4K2C, OSCP1, CCDC51, WFIKKN1, NEU3, MTMR4, C1S, ZNF317, PI4K2A, ZNF823, ABCB10, FANCD2, CENPL, AGO1, RPE, SLC25A6, ZFYVE9, TBC1D22A, YAE1, EID2, UBE3D, SRRD,
FASTKD4, ERLIN1, ZNF468, AZGP1, TTC14, NSDHL, TMEM141, AGPAT1, USP8, RUNDC3B, PCLO, RNF26, PPCS, SLC26A2, ZDHHC16, NDUFS8, NBEA, SPTBN1, FUNDC1, DMXL2, ZNF561, ABCA7, SLC30A6, BDH1, SHPK,
STK36, MEF2B, ACSF3, PTS, COPB2, HSD17B11, CTSD, DISP1, PRMT7, NUDCD1, E2F5, WASHC2A, TOP3B, CCDC137, TMEM208, ZNF343, TESMIN, SPTAN1, HASPIN, EMC4, MARK2, BCL2L2-PABPN1, SDF2, TMEM234, NAPA,
HIRA, RING1, RAD54B, PITPNA, PPCDC, METTL27, SFRP4, P4HA2, DBNL, DIXDC1, TIA1, ZNF816-ZNF321P, TIMM17A, SNRNP27, PIP4P1, ZNF136, BLOC1S5-TXNDC5, TRAPPC2, FAM185A, CALCOCO1, FNIP2, GBF1, RAD9A, DSTYK, HDAC1,
ATXN7L2, MORN1, PHKB, VPS4B, TMEM183BP, ANKZF1, APIP, ZCCHC4, MRPL52, VGF, LMTK2, ATXN7L1, PDRG1, GET4, SLC40A1, ZNF816, AIFM1, CDCA2, NEDD4, MIR4665, ZNF397, PASK, RSPH14, SF3B2, ETFRF1,
SETDB1, MED8, ZNF566, UBAP2, CUEDC2, NECAP1, ZFP37, CAPN1, KPNB1, RHBG, GPX1, NR0B2, SAXO6, RHBDD2, PDIA6, JPX, CCDC34, SCAND2P, TAF2, RPL7A, CEP170, JMJD4, ERI1, FRMD8, ACOX3,
SLC35A3, CBLC, HES6, ARMC2, PGBD1, ACAD10, DKKL1, MAT1A, GAMT, PRPS2, BMS1P4, ZFP36, MRPL24, ALKBH2, CRYZ, ZNF233, UBE4A, RPS27, ANO3, EIF1B-AS1, STK32C, NIPSNAP3B, VPS37C, TMEM62, RSU1,
ZNF442, CCDC28B, ADAMTS6, TRMT10C, BLTP3A, SSX2IP, PARK7, SIN3B, ZNF501, DSTN, CEP83, MXD3, ATOX1, NIF3L1, SLC9A7, THOP1, ZNF808, GLTPD2, TPPP3, ERMAP, CHST15, ZNF443, GNAI3, ICMT, SLC29A1,
PXK, ACTR10, NSG2, DDX10, TNS3, KCNC3, MMAB, KNL1, FAM53A, BNIP3, FZD1, SPIN4, ZNF770, GBA2, TMEM53, RAPH1, ZNF213, RPL3, ACTN1, ZNF207, KRCC1, MAP3K11, RTF1, BABAM2, KAT2A,
TMSB10, ZNF773, NR4A2, EME2, COL18A1, EHBP1L1, CDKL3, MTX3, FDXR, TCTN2, PTDSS2, ELP3, THOC2, EFHB, PNPT1, MAGOH, EFCAB10, OSTM1, NLRP14, SEZ6, NABP2, DNASE1L1, ACTN4, TEP1, ALAD,
TM4SF1, MICALL2, ZNF44, RRN3, SHPRH, ALDH4A1, MAST3, ZNF224, ZNF324, GFER, RTKN2, ACSL4, RPS26, CWC15, BLOC1S3, PRC1, TSFM, ZNF45, KIZ, KDM3A, CYB5R1, DCTN2, MRFAP1, SLF1, ZBED11,
ZNF839, HAX1, DLST, FKBP1B, SAXO4, ZNF525, BUD13, ACOT7, ZNF850, SLC25A5-AS1, USP13, CPOX, ABHD15, ADIPOR2, COPS5, VPS13D, TRMT6, CDC42EP2, UGT2B4, TMEM107, UBP1, KLHL28, POC1A, ATP23, PGD,
AP2A2, PDXDC2P, NDOR1, SYAP1, SSR3, VTA1, NBPF3, ASAP2, PFKFB2, IFT122, COQ5, BPGM, ZNF513, BAK1, SNHG10, EIF2AK3, RBM34, ZNF321P, TTC29, APOOL, ABCA5, PRDX4, DNMT3B, EVPL, KIF24,
MBTD1, ZNF701, RPL35A, SMOX, IDE, JAK3, PRECSIT, NFYB, SPDL1, TMEM131, MCM5, SH3BP4, DOP1B, H2AZ2, IER5L, CCNF, MRPL45P2, NDUFV1, EML1, DGAT1, PCYOX1L, UBE2T, CDC14B, CENPH, PDS5B,
ANKRD10, SLC9A6, PEPD, GALT, CCDC136, TBC1D2B, L3MBTL2, LEPROT, PGAP6, SLC25A12, PGAP1, ACBD7, AP5Z1, ZNF844, WDR31, SF1, LIMA1, USP15, IQGAP3, RAB33B, PGAM1, POLR2J, THAP6, RPL22, PRR14L,
URB1, TMEM120B, WASHC2C, NCSTN, TAF13, RNF215, ZNF281, TCHP, NDUFB10, TBCD, WIPF2, EXOC5, TAF9B, DDX60L, CDC42, SLC7A5, CYLD, NCAPG, MRPL10, LETMD1, KIF9, MED30, HIRIP3, IDH3G, DNAH12,
SNX29, ALG12, STAG1, NISCH, GON4L, PLEKHG6, RECK, TAF11, CFAP58, ZBTB7A, CHRNA5, MED27, TOMM34, OVCA2, TSEN15, PLOD3, TIMP2, PSMC1, SLC25A37, NACC2, CCP110, MRPL47, MCM2, F12, SS18L2,
UNC93B1, GOLGA5, MIER3, EGFR, RAB11FIP5, MIR30C1, DET1, BBS12, RALGPS1, DNAJB14, IFT88, TECPR2, HINFP, PLD2, GTF2A1, INO80B, SMYD2, LIN54, CSNK2A1, CFAP221, RPS16, IFT46, NAT9, EBPL, BRF2,
TEKT1, B3GALNT2, IFT22, COX7B, TMEM183A, MRPS18A, KIF21B, ZNF398, LARS2, OXSM, DMAC2L, KDELR1, KDELR3, PSMB10, PLSCR3, DENND1B, APPL1, GPR39, POLE4, SNF8, DYNC2I2, SRPK1, GSTA4, TFIP11, CD99L2,
IFT56, FOSL1, QARS, CIAPIN1, CHTF8, NFE2L3, CCDC121, SAAL1, TMEM140, SGO2, EEF1D, LRIF1, DCUN1D1, RAB18, H3P6, TMED1, HAS3, NCKIPSD, BRD7, RIC8B, THAP9, UBE2C, ZNF271P, ST7-OT4, DYNLRB2,
RALA, FIGNL1, AGL, GNPTAB, RFC5, NFKBIZ, NRDC, CSTF3, CCDC43, AP1AR, ZNF441, CTBP1, ZNF764, S100A1, PCCA, FGD4, EXOSC4, LYRM4, CNOT4, HSPA2, HAUS4, CNTROB, MRTO4, MINDY2, PYGB,
IP6K2, ST6GALNAC6, BOLA3-DT, NCOR1, INTS5, BACE1, PRKACB, ZNF28, FSCN1, IWS1, PML, RIPK4, TRIM56, KIF1C, PUS7L, IGSF8, LRRC41, SH3BGRL2, SSC4D, SLC9B1, CCDC15, GUSBP11, STN1, DPY19L3, RFC4,
AIMP2, ARVCF, PPARGC1B, SASS6, NSUN6, SLC25A42, CEP20, STAT1, CDK11B, RBAK, CCT6A, RTCA, SLC7A6OS, OSGEP, SLC35G1, SPPL2B, TPH2, PRKAB1, SPATA7, LRG1, MED18, LRP5, IMPDH1, PIK3R3, USP45,
HYAL2, SETD3, SNTB2, GPX2, ANKRD37, COPE, SLC25A11, ZNF304, THYN1, CKB, TMEM39A, POLR3A, YJU2, RDX, ZNF79, MED6, ERO1B, MAD2L1BP, FEM1C, EMC2, GOLGA2, LHFPL5, TECPR1, PPHLN1, MIR611,
FLVCR2, ZNF133, FKBPL, COX6B1, TIMM10, GUSBP1, MTM1, SLC44A3, MRTFB, AUH, ATE1, HEXA, RIC1, FTX, ZNF670, TRMT1, KDM5B, ANKRD50, NHLRC2, CSTB, ZNF813, CACNB1, TNS1, MAP3K9, OSBPL7,
DECR2, TP53TG1, EPG5, CTSB, CYTH2, PAIP2, BMP8A, HS3ST3B1, PABIR2, CPSF2, CEMIP2, KLHL18, TXLNA, NEDD1, NDUFV2, KRTAP3-1, VNN1, CES1P1, ESR2, LINC00235, MRPS14, SUSD2, RHOT2, TADA2B, RNF207,
APTX, ABHD10, PCBP1, KIF15, ZNF576, CNOT1, MTSS2, SH3GLB2, DYM, SMOC1, CCNJL, STK38, SLC16A10, SRFBP1, HEBP1, TENT2, DDHD2, ZNF707, ELF3, MED16, PICK1, B3GNT2, TIGD3, LMAN2L, FBXO45,
ABCF3, MCU, ZDHHC21, ZBTB20, STMN1, CFAP74, RAB11FIP1, ZNF625, PPM1J, FNDC4, TBC1D31, JMJD7-PLA2G4B, ASPH, WDR93, POLG2, ESAM, PTPRE, GCNT2, CSNK1A1, CFAP46, HIC1, ZNF519, NFRKB, GINS4, C4BPA,
YIPF2, NOMO3, FAM114A1, UBA1, STAG3L4, AHSA1, LIMS1, USF3, ARF6, NR2C2AP, ESYT3, MPST, TTLL13, ZNF625-ZNF20, TMEM134, BCL2L2, ZFYVE1, CAD, DOLK, PLD6, BPHL, KIAA0319, HMGB1, SPEF2, SPOCK2,
HSD17B10, IARS1, RMI2, ATXN1, POLA1, REXO4, SUPT4H1, CLIC4, TBC1D25, PHLDA3, IFT81, SELENOP, VPS50, KYAT1, MIOS, HERC5, FMR1, FKBP15, HYCC2, GINS1, SRRM3, PEDS1-UBE2V1, TNPO2, ZNF322, DDX23,
RACGAP1, AGBL2, ENTREP3, SFPQ, ATP6V1F, TMEM52, ZNF559-ZNF177, ZNF774, ANKRD52, LIMK2, LARS1, SPIN3, RCHY1, NEK4, ZNF445, MYEF2, NIPBL, MTMR14, TAPT1-AS1, MRPS21, CDK2, ADD1, KRTCAP2, GNMT, ACSL5,
ALKBH1, HACD2, ELMO2, ATG14, BTF3, TRIO, TMED10, DHX38, PGGT1B, FBXL5, RPRD1B, PEG10, STAT6, PHF14, SNRK, SELENOI, WDR33, RPS10, ARL15, PAXBP1-AS1, RND1, MAD2L1, TMEM126B, SNHG7, ARL8A,
TTF1, TOR1AIP2, DDX31, MIS18A, SMARCD1, PGAP2, FAN1, DRC5, FIBP, ENGASE, MCRIP1, TCEAL8, ZC3H7B, SCPEP1, MIR210HG, ZNF585B, POLR1H, GABPB1-IT1, MOAP1, PGPEP1, POLD1, TRIAP1, SNX4, TVP23B, STXBP1,
RBM38, CPTP, LYSMD1, HBP1, ZNF76, TMEM161B, GFM2, PPFIBP1, NRM, UBE2S, CCDC163, SUOX, CPLANE2, SENP2, PSMD3, MTF2, MRPL27, WASHC4, KLF3, TCF7, WRAP73, POLA2, ZNF551, RPL23A, NBEAL2,
AKAP11, DNAJB11, ADAP1, TMEM203, CLN6, FAM86C1P, ZRANB2, HOXA5, PHLDA1, ARHGEF2, LIG4, CRTC3, NAXE, SPATA6, CAP1, LSS, STAT2, HNRNPUL1, TPT1, SMYD4, POP1, TRAPPC5, HAUS5, ZNF396, CPAP,
ZBTB3, EXOSC9, H3-3A, PARD3, RAB8A, GFUS, DLX2, TMEM278, EPOR, NOC2L, VPS37B, ZNF709, PLCL1, ZNF230, ZNF552, HNRNPA1L2, CRLF3, SLC38A3, LCA5, ALAS1, PDIA4, PTPRF, RRP36, TSPAN14, MIPOL1,
SASH1, ARHGEF18, AKIRIN2, RAB1A, TAF12, DZANK1, TMEM9, POLD2, FXR2, MAPK15, SNX10, SLC48A1, MARCHF2, KIF2C, SCD, PLPPR2, FPGT-TNNI3K, ZRANB3, TMEM43, USP5, NAA40, RALY, RPLP1, C1QL4, LRATD2,
FANCE, MPZL1, BAIAP2L1, MMS22L, HSDL2, LINC00240, KDM6A, ZNF347, WDR83, ZKSCAN1, NDFIP1, ZBBX, NCBP2, WASHC5, EIF4H, PREPL, FAM171A2, TES, SPTLC2, ASAP1, HNRNPH1, RAF1, MRPL44, SNX9, CWF19L1,
ZNF112, TAFAZZIN, SOX2, CEP68, CSRP1, MT1E, PPARGC1A, ITPKC, LGALSL, FLAD1, FASTK, ZNF772, SNX2, SIRT1, TBC1D7, GATAD2A, ZCCHC12, PILRB, CADM2, JMJD7, ENOSF1, SYNGR2, GNL3, RIMKLA, ZNF526,
YWHAB, STRADA, ZC3H7A, ANKRD26, FST, PARP3, MARCHF7, DCP1B, MACROD1, KIF16B, SUSD1, ACOT8, NAA38, TRIM35, ARFGAP1, DVL2, PATL1, NDUFS3, DDB1, EFCAB7, RHBDF2, IPPK, MARK3, DHDDS, SUZ12,
KANK2, CDH24, F3, FAM86FP, NRBP2, PCGF3, CDAN1, HSPA5, MYORG, TOLLIP, CD164, TMEM223, DCBLD2, PYGO2, MANBA, SAT2, SYNE2, TGDS, CDK11A, PPP4R1, CNTLN, RPS6KA5, SETD2, FOXJ1, MYBL2,
EIF1AX, ESPL1, PEX12, ABCA2, GRAMD1C, BLM, RCN2, CDC42BPG, HNRNPU, RSRC2, KCTD18, HYKK, SHKBP1, METTL14, SLC17A2, ARL2, SLC2A13, MCM6, SLC7A7, BTD, ABCA17P, MCRS1, VASP, GGA2, ATP13A2,
CD274, PI4KA, TTLL1, ALDOA, NSUN3, FRAT2, RNASEH1-DT, VWA1, NPRL3, PRKN, SCAMP2, ZC3H10, CPN2, YTHDF3, DCLRE1C, COQ9, HNMT, C8B, CBY1, VTI1A, TUBA1C, ARPC5L, UBB, CIBAR1, ASB8,
F2RL1, GTF2H2C, GTF2I, GPC3, FABP5, AMIGO1, DONSON, VPS53, ARMC3, ODC1, ZER1, TAF1B, RPL19, DNAH9, CFAP144, BATF2, PIN4, MOB3B, COMMD6, SPRYD3, RNF20, ZNF670-ZNF695, NARS1, CALM1, ECI2,
GATC, CS, FASN, TBC1D24, BOLA3, ACOT9, PNPLA6, TWSG1, MKNK1, STX4, ZNF587, VRK3, EGR1, MRPS10, EEA1, SNRNP200, DGCR6L, UNC45A, MAPT, ARHGEF28, CFAP53, FERMT2, MAPK8IP3, SEMA4F, OCRL,
IFT172, IER3, MRPS31, SLC27A4, SLC15A4, TMEM72-AS1, NOTCH2NLA, VCF2, RIBC2, NENF, PRMT9, HES1, SNRPA1, DNAL4, RUVBL1, SPIN2B, FPGT, RIT1, MIR3917, MAN2B1, ZBTB24, ZNF761, DCAF4, GRINA, PIGV,
TUSC2, SNHG3, PIGL, CDR2L, NEK10, GTF3C5, URM1, GXYLT1, ZNF14, CHST13, PJA2, DDX5, ACBD3, POM121, ZNF354A, ERCC6L, DNMT3A, SEC24A, HEATR5B, ACBD5, RSAD1, DYRK3, ALKBH4, ZCCHC7, TRAIP,
EEF1AKMT2, ERBB3, SEPTIN7P2, CTNNBL1, RNF144B, YIF1B, ENO4, CENPA, DHODH, AURKA, SDHAP3, PER2, HES4, UBXN10, NOL10, RNASEH1, RWDD1, LRRC8A, PDLIM3, MBL2, ACAD11, NSA2, HSBP1L1, WASF3, R3HDM4,
HARS2, GGT7, PSMB6, RALGAPB, PYCR3, MTRR, ZNF700, DYNC2H1, CYB561A3, ZNHIT2, PKP2, TCEANC, DDIT3, GUSBP4, ZNF530, NKIRAS2, PEBP1, EIPR1, RPS6KB1, AZIN2, HILPDA, E2F2, RPS15, TOMM7, MATCAP1,
GPR155, AMZ2, MYBBP1A, KLHDC3, ARRDC4, GOLGA7B, MRPL49, METAP1D, AARS1, LRRIQ3, ZBTB44, TIPE1, PACRGL, SIVA1, CENPC, STARD9, SDCBP, COMMD8, MSRB1, RAB31, RAD51C, CCDC13, GGCT, SCML2, TM4SF5,
CRAT, LRRC8E, RAB9A, PPP1R21, PPFIA1, ASXL2, OFD1, PTRHD1, HNRNPH2, MRPS12, MTMR1, MAST1, KMT5A, ITM2B, SOX9, RNU11, PSMG1, FAU, STOML2, DQX1, POLR2B, KLHL17, DUS2, DCTN3, ZNF451,
H2AC8, CDHR5, PURPL, ZNF273, NUP88, PVT1, UBA3, STIMATE, RIOK1, WAPL, BCAS2, PITPNB, SAT1, GTF2H2C_2, LIN7B, PTER, GUF1, PLEKHF1, GNRHR2, UFSP2, RGP1, ZKSCAN4, UBR4, PSMD4, RHOBTB1,
ABCC3, LTV1, PAQR3, NELFB, CREB3L3, RCC1, PTMS, TBC1D13, AP4E1, WDR77, CHAC2, ZNF600, KLHL22, REPIN1, UBE2I, PEDS1, CSNK1E, CKLF, CCDC25, KLHL5, CCZ1B, FPGS, LRRC8B, ZNF256, RBM33,
STIMATE-MUSTN1, PARL, SEPTIN7, NECAP2, AMT, MRM3, CFAP44, PHTF2, CLTA, ZNF563, CD68, LDLRAD3, NIPA1, TOR1B, CLCN7, CIB2, METTL13, POFUT1, RANGAP1, TOMM40L, PSMA5, THNSL1, UQCRC1, BBS1, ZNF799,
DYNLL1, TMEM25, LRGUK, JMY, MIXL1, RFX2, ZNF485, EDA, POP5, CPS1, SSBP2, LYZ, SYNJ1, DPY19L4, FHOD1, FNBP1L, TENT5C, BMI1, FUBP3, NUP188, SSR2, ATG4D, KLHDC10, ETV7, CD2BP2,
MXI1, DIO1, RUNDC3A, COA7, DNAJC27, FUS, ANKS4B, PSMD6, MARF1, CEP41, TELO2, CDC23, SUCLA2, RBX1, SUGT1, ZNF20, HMGXB3, DDX41, N4BP2L2, TMEM161A, EIF2B1, PCK1, ZBTB33, PTPN14, ANKRD1,
IST1, WDR24, STK4, TSPAN7, VTN, PRORSD1P, ZNF556, OIP5, TRIP4, MYCL, PDIA3, CHN1, MRPS28, DNAJC12, GRK6, SDHC, ARHGAP45, CEP350, MIR320A, IL17RD, ZSCAN21, ZNF594, POLL, WDPCP, NFKB2,
TRMT1L, ANKRD65, TRIM11, FBXO32, KIAA1586, PLXND1, ZNF747, TK1, DNAJC27-AS1, CPLX3, TTK, RECQL, TRAF4, DDX47, MRPL43, ARSK, SDHAP2, IKZF3, ZNF582, APBA3, THUMPD2, ESS2, AP2B1, C8A, RNPC3,
EIF4G3, KCTD5, ANP32A, BTBD19, STK40, PIGX, BRI3, MBP, MED28, GAS2L1, SIRT6, RTTN, PON2, COLGALT1, TM9SF1, TAFA4, LRRC27, DDX12P, ANAPC1, AASDH, RADIL, EHHADH, PAPOLA, PLCD1, ZC3HAV1L,
SMARCA4, PFN2, EIF3E, LSM1, SRSF6, MTHFSD, NAA16, CEP112, WDR73, RPS21, COP1, AK1, ANKRD20A5P, AKAP8L, DTYMK, PHPT1, HECA, COTL1, ZMPSTE24, COMMD4, ZDHHC2, AARS2, HNRNPM, PIH1D1, FZD3,
ZNF571, IL17RB, RP9, TNFRSF10A, HOOK1, SPTSSA, SLC6A11, SAP30BP, GPN3, NUP155, ZDHHC1, UPF3B, FUT6, MSH2, MFN2, USP28, BRCC3, SYTL2, ABCB9, SLC7A5P2, ELP2, ZNF461, KBTBD7, BMP4, YWHAG,
COL4A5, NPNT, LSM14B, AHCYL1, VCPKMT, ZNF354B, UCK1, CEP55, ZNF621, NOL8, IRAK1, RFK, DNAH6, DRC2, SUMF2, CEP85, DDX6, SWT1, LLGL2, RGS9, ANKRD31, GUSB, TMED4, INTS13, DHX8,
MAP4K5, CCDC167, YKT6, DELE1, UGCG, NCEH1, BAG3, KCNK5, BRF1, UTP4, OAS3, TMEM14C, MNS1, CEP192, SCAMP5, PEX11A, PDCL, FN3K, TBCE, THAP10, PDHB, SMARCA1, NSMCE1, TESK2, SLTM,
HELLS, RINT1, F2R, PLIN5, AP3M1, RNASEK, NPHP1, SUSD3, PFDN5, ZNF300, LUC7L3, ATF6B, DNMBP, PSMD1, MSRB2, SRRM2, NOL6, BLOC1S5, SLC19A1, UBA6-DT, ASH2L, POLR1C, EIF3K, PSMC3IP, CRPPA,
IQGAP1, MTMR10, NVL, WDR55, ARL2-SNX15, TMEM67, TM9SF2, LRIG2, MANEAL, SS18, BACH2, DENR, PCSK1N, MLXIPL, KIF18B, AKAP17A, EIF2AK4, SEC24C, FOXN3, BCL7A
